Organism: Homo sapiens
Source: Enrichr library DepMap WG CRISPR Screens Sanger CellLines 2019
Set type: genes whose CRISPR knockout reduces the fitness of a cancer cell line
Resource: https://depmap.org/

Genes (350):
CBX3, CD3D, PIK3R4, MRPL54, PRAMEF22, GTF2H4, DCTN4, SMARCAL1, MPHOSPH8, SEC23IP, CCDC93, ZNF730, DELEC1, MED29, WDR55, LLPH, BORA, POGLUT2, UBIAD1, TBCC, VHL, HNRNPM, NDOR1, RPP25L, INO80B,
COG3, LMOD1, SCGB1C1, CMTR1, ING3, KRTAP19-6, CRIPTO, CENATAC, SVBP, CELSR2, ATP6V0E1, COX20, UNC50, RAB18, METAP2, PGK1, MYH9, CCDC107, GTF2A1L, CSTF1, ZNF285, MATR3, GMNN, MPPE1, MIS18BP1,
CYB5R4, C12orf75, PARD6B, ARL5A, RPN2, MKLN1, PELO, FECH, KRTAP4-7, STAMBP, INTS10, ATP5MGL, ARHGAP11A, COQ2, ARL8B, UGP2, DYDC1, COG4, RPRD1A, IQCB1, ZNF585B, POTEG, NMI, ALG10, UBA3,
PA2G4, IL31RA, SPNS1, FTSJ3, MCPH1, METTL15, KCTD9, YTHDF2, TM9SF3, ZMAT2, MED19, HMGN2, PSMG1, BOLA3, WDR48, RAB10, GPHRA, TRAF2, NDUFAF2, NOC4L, VBP1, HIBCH, TXNRD1, TLK2, TUBG2,
GPX4, GSDMA, TOE1, ZMAT5, MRPL45, EXOSC1, EMC7, WBP1, KRTAP12-4, CCAR1, H2BC21, CHD4, ZC3H13, ERCC6-PGBD3, CHCHD3, DDX11, ERCC6L, PAICS, CFL1, SHQ1, DNM1L, LCE2B, RPL36AL, SMS, FIS1,
IER3IP1, YWHAE, RTRAF, CNOT1, MRPL57, INTS5, ACTR3, MRPS5, HGS, IFNL2, RFC1, APIP, INTS15, GFPT1, MED26, PGBD3, TTC19, ICE2, MAP3K7, NBAS, TAF13, SAR1A, CTAG1B, FAM86C1P, H2AB1,
EAF1, AP1S2, RAD52, NSMCE3, CCDC12, SUCLA2, CTDNEP1, ARPC1A, NRBF2, PDE6H, NCOA6, PGAM1, DCP2, RPN1, OIP5, PYURF, H4C11, MIX23, DSTN, POLR1D, VTI1B, YWHAZ, SLC25A33, MRPL11, DPY30,
DDX51, TAF8, TAF2, HIKESHI, VPS4B, NCKAP1, POLR2M, TFDP1, WDR74, ZRSR2, MED16, SKP2, NDC1, COPS3, WDR7, YARS2, CCDC38, FTH1, RAB5A, RGPD2, UBE2N, UQCRQ, LIAS, GTF2H3, PSTK,
BNIP3, BARD1, EGFR, GTF2H2, KNTC1, IDI1, SRP72, SINHCAF, NDUFAB1, MCTS1, TELO2, RRAGA, USP18, PNISR, KDELR2, PSMC5, UBE2H, THAP12, PFDN1, TOR1AIP2, NSFL1C, FAM25A, CYP3A43, SART1, RAB1B,
ST3GAL1, CAB39, UBE2J1, GBE1, AMD1, PPP2R2A, CEP55, ISCA2, GABARAP, ATP23, MARK2, NAE1, NSMCE2, OGDH, MSL1, FAM91A1, YIPF5, PARL, SLC4A7, NSMCE4A, USP1, CDK2, C3orf38, SURF4, CCNC,
RAB1A, EIF4E2, FAR2, SP110, ZNF69, SLF1, LIMS1, SFSWAP, TRMT11, HSCB, MRPS18C, KRTAP5-8, PALS2, MED12, PICALM, DNAJC9, HEPN1, AZI2, ANGPTL5, TRAPPC2L, ATP5F1C, COG8, PPP3CB, UFC1, UROD,
TRPM7, SLC35A1, CD86, RDM1, IL36R, IPO9, VPS41, ZNF181, PLA2G10, ZRANB2, TAS2R46, RSPH9, GET3, MTPAP, ACSL3, IKBKG, PPIL1, RNF103-CHMP3, PLG, ARHGEF7, TYMS, ZNF98, DLD, NHLRC2, NSMCE1,
ELF2, TRAPPC13, TMED2, STX5, MPI, GET1, FNBP4, XRN1, KLF16, PDCL2, BTAF1, LUC7L2, ZCRB1, FMC1-LUC7L2, FRG2C, EXOC1, SKA3, TPI1, ADD3, MRPL28, INTS14, DDX42, SNAP23, MBD3L3, ADAR,
CFAP20, NACA, DERL1, MTIF3, DNAAF10, DHPS, KIF14, SAFB, KANSL1, PRKRA, RNASEK, TRAIP, FUBP1, C19orf53, MIA2, NAA25, CLDN24, DOHH, CENPT, FAM168A, ANKRD36, CTAGE9, UBE2G2, KRTAP5-7, ALG10B

Set: SCC-9
